RPS19
Homo sapiens, miEAA, miRTarBase mature

microRNAs (41):
- hsa-miR-4487
- hsa-miR-1910-3p
- hsa-miR-4708-5p
- hsa-miR-1827
- hsa-miR-548at-5p
- hsa-miR-874-5p
- hsa-miR-2682-5p
- hsa-miR-6512-3p
- hsa-miR-4252
- hsa-miR-6840-3p
- hsa-miR-6729-5p
- hsa-miR-6893-5p
- hsa-miR-652-3p
- hsa-miR-508-5p
- hsa-miR-4486
- hsa-miR-3160-3p
- hsa-miR-940
- hsa-miR-6088
- hsa-miR-4649-5p
- hsa-miR-7703
- hsa-miR-501-5p
- hsa-miR-4770
- hsa-miR-4793-3p
- hsa-miR-122b-5p
- hsa-miR-939-3p
- hsa-miR-6789-3p
- hsa-miR-766-3p
- hsa-miR-34b-5p
- hsa-miR-648
- hsa-miR-142-3p
- hsa-miR-6808-5p
- hsa-miR-143-3p
- hsa-miR-6511a-5p
- hsa-miR-661
- hsa-miR-6806-5p
- hsa-miR-558
- hsa-miR-449c-5p
- hsa-miR-193b-5p
- hsa-miR-6720-5p
- hsa-miR-6849-3p
- hsa-miR-4477a
